Organism: Drosophila melanogaster
Source: Gene Ontology annotations
Aspect: biological process
Evidence codes: IBA biological aspect of ancestor; IDA direct assay; IEA electronic annotation; IGI genetic interaction; IMP mutant phenotype; ISS sequence or structural similarity

Genes annotated directly (16):
- akirin (akirin): involved in, IMP PMID:25180232
- brm (brahma): involved in, IGI with Rel PMID:25180232; IMP PMID:25180232
- CanA1 (Calcineurin A1): involved in, IDA PMID:18060786
- CG12780 (uncharacterized protein): involved in, IEA
- CG30148 (uncharacterized protein): involved in, IEA
- Charon (charon): involved in, IMP PMID:27527593; IMP PMID:27631699
- CYLD (Cylindromatosis): involved in, IMP PMID:25510503
- GNBP-like3 (GNBP-like 3): involved in, IEA
- GNBP1 (Gram-negative bacteria binding protein 1): involved in, IDA PMID:10827089; IBA
- GNBP2 (Gram-negative bacteria binding protein 2): involved in, ISS; IBA
- GNBP3 (Gram-negative bacteria binding protein 3): involved in, ISS; IBA
- IKKbeta (I-kappaB kinase beta): involved in, IMP PMID:25510503
- mor (moira): involved in, IGI with Rel PMID:25180232
- p38b (p38b MAP kinase): involved in, IDA PMID:9584193
- Rel (Relish): involved in, IGI with brm PMID:25180232; IGI with mor PMID:25180232; IMP PMID:25180232
- sima (similar): involved in, IMP PMID:25510503

Further genes annotated to more specific terms (166):
asRNA:CR11538, Atg6, aub, bam, ben, betaCOP, bnl, bsk, btl, casp, CG1299, CG13994, CG17985, CG18262, CG30371, CG30375, CG32795, CG3700, CG42359, CG42830, CG4927, CG4968, CG8046, CG9733, cGlr1,
cGlr2, CNT2, Crag, Cul1, Dcr-2, dgrn, Diap2, dlg1, DMAP1, dnr1, DPCoAC, DptA, Dredd, Drice, E(bx), ECSIT, eff, eIF3f1, Eip75B, EMRE, Etl1, Fadd, faf, flfl, foxo,
Glyp, GstO2, Hat1, Hayan, HBS1, hep, His2Av, Hr78, htl, hyd, Ide, IKKepsilon, imd, Jra, kay, key, Kots, kug, LanB1, lncRNA:CR33942, lola, LUBEL, lwr, LysE, MED6,
mir-252, mir-275, mir-277, mir-308, mir-310, mir-311, mir-312, mir-313, mir-317, mir-34, mir-959, mir-960, mir-961, mir-962, mir-981, mir-9a, Mmp2, modSP, Mt2, mtd, Myc, Myd88, nec, Nsun5, Nxt1,
otu, Parp1, PDCD-5, PGRP-LA, PGRP-LB, PGRP-LC, PGRP-LE, PGRP-LF, PGRP-SC1a, PGRP-SC1b, PGRP-SC2, PGRP-SD, pirk, Pli, Pp1alpha-96A, Pp4-19C, PPP4R2r, Prosalpha6T, Prx5, psh, puc, puf, Pvf2, Rala, Rassf,
RluA-2, sax, scny, Sec31, senju, SH3PX1, sick, SkpA, slif, Slmap, slmb, snoRNA:U3:9B, SP2353, Sp7, Spn27A, Spn28Dc, Spn42Dd, Spn77Ba, Spn88Ea, Sting, Su(var)2-10, Tab2, Tak1, tefu, teq,
TM9SF2, TM9SF4, Toll-7, Traf6, trbd, Uba2, Uba3, Ubc4, Ubc7, UbcE2M, Uev1A, unc-45, upd1, Usp2, velo, wun

GO term: regulation of innate immune response
Any process that modulates the frequency, rate or extent of the innate immune response, the organism's first line of defense against infection.
Identifier: GO:0045088
Parent terms: is a regulation of response to biotic stimulus; is a regulation of defense response; is a regulation of response to external stimulus; is a regulation of immune response
Regulates: regulates innate immune response
Child terms with annotated genes: regulation of melanization defense response (20); positive regulation of innate immune response (97); negative regulation of innate immune response (38); regulation of pattern recognition receptor signaling pathway (66); regulation of antifungal innate immune response (2)
